Transcription factor: CREB3L1 (cAMP responsive element binding protein 3 like 1)
Species: Homo sapiens
Database: ChEA3 tissue library, breast
Content: genes co-expressed with the factor in samples of this tissue

Co-expressed genes (300):
SLC44A4 SLC2A10 MIA3 PCGF2 P3H3 RP11-338L22.3 SRCIN1 TMEM184B FAIM2 AC005077.14 DUSP4 MEF2D COL5A1 IQSEC2 NFIC SCAMP4 SPRY4 FMOD FAM114A1 CEACAM6 EFEMP2 TPCN1 FLOT1 SMPD1 TOX3
BCAM PIP5K1C COL1A1 RCN3 LGALS3BP EBF4 TMEM214 NRSN2 POFUT2 NFATC4 TRIM3 TMEM8B TCEA3 PPARD EMILIN1 BPIFB2 CERCAM SACK1E PCOLCE TRIM8 BGN GALNT6 COL1A2 MED25 GALNT7
MAB21L4 GAL3ST2 SSC5D FOXP4 CEACAM5 PGAP3 MXRA8 SIX5 MLLT6 NHERF2 SEC24D ERGIC1 SRARP CHAD P4HTM B3GNT9 HECTD3 DLGAP4 ADAMTS12 MICAL2 MIEN1 RBMX2P4 COL6A1 CACFD1 SLC22A17
OR13C3 ACE AP2A2 ZDHHC1 SLC39A13 IGFBP7 TP53I11 TBX3 CLEC11A MVP ZNF76 PIGT LASP1 PHF1 HTRA3 BET1L RP11-312A15.3 PARP3 LIMK1 RBCK1 SCARF2 PRR15 ABHD4 FLNC RAB11FIP5
NREP APBB1 WNK4 CISH SORCS2 SLC25A22 THY1 UNC5B CCDC106 CAMTA2 GRAMD1A CWC25 AEBP1 ME3 SMIM29 MAP1B CAPNS1 HHIPL2 TIMP2 LOXL1 PLPPR2 TRAM2 ASAP3 HSD17B14 PIGQ
KIAA0319L OSBPL5 IL17REL GNAI2 APCDD1L PIP4K2B MAST2 COL6A2 ARHGAP1 ZFYVE28 HPN WFS1 SLC43A1 QDPR PTPN23 NUCB1 GLIS2 C1QTNF5 STK40 P3H1 TMEM86A TCIRG1 TSC2 SELENON CSF1
OR7E39P MYO18A GBF1 KDELR3 LRRC31 CEMIP UNC5A BBS1 DMPK SHC3 ZNF865 TMEM259 ZCCHC24 SIPA1L3 OLFML2B PARM1 PLD3 DTX3 APOL1 CST3 AL049829.1 ITGA11 NCDN PPP6R1 MAP1S
BCL3 CLCN7 EPN1 ADAMTS2 HSF4 CHN2 CCDC9 RRBP1 FKBP10 MED16 FKBP7 DAP AKR7A3 PTPRN2 PRXL2B RP11-395G17.1 ZEB1 NECTIN2 IGFBP4 XKR8 LMNTD2 SHC2 SLC17A9 CRACR2B PDK2
SGIP1 SYMPK PRR36 RERE MGRN1 ADAM8 ARFIP2 LRRC15 APBB3 EVA1B TECPR1 MXRA7 COL6A3 PRAG1 ZBTB47 C20orf96 ITGB5 KCTD21 TSPOAP1 DMWD PPP1R9B ATP13A1 ECM1 LAMB2 MYO15B
KANK2 CCDC40 ECE1 TRIOBP RUNX2 WDTC1 ADM2 TMEM150A IDUA EVC NHSL2 NHLRC4 SYVN1 CD248 HYI ZFAND3 SLC49A3 HID1 MKNK2 MIER2 GOLM1 GDI1 RUSF1 CD151 PNPLA7
BICRA TEAD3 ENPP1 COL5A2 DPP7 PHF12 MIB2 VAMP2 RAB11B MAMDC4 RORC GPR176 LZTR1 RPH3AL NEK6 MCOLN1 RASSF7 MAP1LC3A TSPAN4 FBXL20 PRRX1 MAP1A QSOX1 FIZ1 SORBS3
NR2F1 KIF12 PPP1R12C PPP1R18 CYB5R3 RING1 TGFB1I1 ZSCAN18 PDE4A PARVA GHDC PTOV1 HEG1 CTC-421K24.1 NAT14 PHYHD1 CAPN10 MMP2 HDAC7 CRELD1 SCAF1 PHC2 CD99L2 CPLX1 MED12
